Organism: Homo sapiens
Source: ChEA3 tissue library, all tissues
Content: genes co-expressed with the factor in samples of this tissue

Co-expressed genes (300):
CCK, PPP4R3C, NRGN, RP11-834C11.12, KCNJ4, FBXL16, CABP1, SNCB, KCNH3, RP11-149F8.3, PSD, PRKAR1B, CAMK2A, MT3, CA11, SYN1, GRIN1, CHRM1, SLC17A7, SNX18P25, CPLX1, CEND1, PACSIN1, NGEF, FAM163B,
PNMA8B, OLFM1, SNX18P10, SULT4A1, KCNJ9, BRSK1, KCNT1, TPPP, HPCA, FOXD4L1, KIF5A, CHN1, NCDN, VSNL1, ASPNAT, SYN2, PHYHIP, SNPH, EIF4EP5, PDZD4, FAIM2, PAQR6, DNM1, CEACAMP3, CHD5,
DLG4, STX1A, PPP2R2C, RAPGEF4, ANKRD24, AIFM3, VAMP2, LGI3, SYP, RPH3A, KCNS1, JPH3, RUNDC3A, LYNX1, SPTBN4, SEPTIN5, CAMK2N1, AK5, CAMK2B, ADGRB2, HCN2, CPLX2, TMEM235, DDN, SNAP25,
PHF24, MAP7D2, NCS1, MAP1A, MAPK8IP2, NGB, KCNF1, RP11-561N12.5, ITPKA, ADAM11, CASKIN1, GABRD, B3GAT1, STX1B, SLC22A17, FBXO2, AGAP2, RAB3A, RIMS3, TMEM59L, SLC8A2, ATP2B2, LMTK3, GXYLT1P5, TCEAL6,
PIANP, HPCAL4, CPNE6, CHCT1, SLC12A5, SMIM43, SLC25A23, UNC5A, SCAMP5, CHST1, GNAO1, NPTXR, SLC6A7, SYNGR1, PALM, PLEKHB1, CACNG3, DLGAP3, MAP3K10, KCNQ2, GRK1, ARHGEF4, HAPLN4, ATP2B3, MTURN,
SYT1, CALM3, RP5-1187M17.10, MAPK8IP1, TMEM151A, PRRT1, CDK5R2, RBFOX1, TMEM151B, KNDC1, MBP, SLC6A17, NDRG2, MGAT5B, GRIN2A, SCN2B, RAP1GAP, RAB6B, NAPB, PGPEP1L, FXYD7, ARHGDIG, CALY, CLIP3, ADORA1,
DDX4, MAPRE3, LY6H, SMC1B, RNF208, IQSEC3, SCN1B, SNAP91, APLP1, DIRAS1, SV2B, SLC25A31, SRCIN1, CDRT15P14, DIRAS2, PNMA3, IDS, KIF1A, ATP1A3, QDPR, DUX4L19, TESK2, PRRT2, PDE2A, SERPINI1,
CREG2, TUBB4A, YWHAH, GABBR1, UNC13A, SLC30A3, RP11-598D12.4, DNAJB2, PTGDS, CADM3, EPHB6, FAM90A17, SEPTIN4, PRKCZ, RASGRF1, CALM1, KRT17P1, ASPHD1, STXBP1, HOXD1, PPFIA3, KCNA2, EPB41L1, PDXP, RBFOX3,
NDRG4, NYAP1, TMEM179, GALNT17, TMEM130, NRXN2, GDI1, EXTL1, PNCK, KCNIP3, TOLLIP, MPPED1, DLGAP1, DMRT1, DGKZ, CTXN1, SYNPR, ABCA2, ABHD8, PCSK1N, JPH4, SLC1A2, BSN, ARHGEF25, GABBR2,
HOXC5, MYL6P2, PTPN5, SMIM10L2B, TEF, CXorf58, ANHX, GABRA1, FAM131B, STMN3, SPMIP9, IGSF8, MTND1P23, CAMKK2, VSTM2B, ITPK1, CERS1, ZNF365, HABP4, MOBP, SYT7, LMTK1, B4GAT1, FBXO41, NECAB1,
NEURL1, CNTNAP1, KIAA0513, PPP3R1, ARNT2, PRR18, THRA, ENHO, HRH3, DRP2, FBXO47, RAB40B, CLEC2L, THY1, DOCK3, PITPNM3, APBB1, KCNJ10, SV2A, LGI4, KCNC2, PRKCG, SMIM10L2A, PIP5K1C, CLSTN3,
MT-ND3, PCDHGC5, KCNAB2, RAB11FIP4, VXN, ABR, SLC25A18, HAUS6P2, CARNS1, SYNGR3, CACNA1I, IQSEC2, MAPK11, PNMA6A, CACNG7, KCNC1, GAS7, MTCO2P22, KIFC2, TSPAN7, CAMKV, GRID2IP, DNAJC6, NPTX1, CERCAM

Transcription factor: SOHLH1 (spermatogenesis and oogenesis specific basic helix-loop-helix 1)
